limb reperfusion injury
Homo sapiens, Rat Genome Database disease ontology annotations

This is adverse functional, metabolic, or structural changes in ischemic tissues resulting from the restoration of blood flow to one or more limbs, including swelling; hemorrhage; necrosis; and damage from free radicals. A limb is a paired appendage that is evolved from a paired fin.

Identifier: DOID:9001659
Parent terms: is a Reperfusion Injury
Evidence codes: ISO sequence orthology

Genes annotated directly (1):
- GPT (glutamic--pyruvic transaminase): treatment, ISO PMID:36495512
